Organism: Canis lupus familiaris
Source: Gene Ontology annotations
Aspect: molecular function
Evidence codes: IEA electronic annotation

Genes annotated directly (1):
- ANKZF1 (ankyrin repeat and zinc finger peptidyl tRNA hydrolase 1): enables, IEA

Further genes annotated to more specific terms (147):
A0A8I3NA09, A0A8I3NFT6, A0A8I3NHI9, A0A8I3PSZ3, A0A8I3Q698, A0A8I3RV63, A0A8I3RZY9, AARS1, AARS2, ADAD1, ADAD2, ADAR, ADARB1, ADARB2, ADAT1, ADAT2, ALKBH1, ALKBH7, ALKBH8, ATE1, BCDIN3D, Canis lupus familiaris (dog) Nuclear RNase P (ENSCAFG00000027680.3, ENSCAFG00030012940.1, ENSCAFG00040020451.1, ENSCAFG00845026457.1), Canis lupus familiaris (dog) Nuclear RNase P (ENSCAFG00000027967.2, ENSCAFG00845008932.1), Canis lupus familiaris (dog) Nuclear RNase P (ENSCAFG00000028119.2, ENSCAFG00030001406.1, ENSCAFG00040000415.1, ENSCAFG00845018452.1), Canis lupus familiaris (dog) Nuclear RNase P (ENSCAFG00000047221.2, ENSCAFG00030006601.1, ENSCAFG00040020513.1, ENSCAFG00845009468.1),
Canis lupus familiaris (dog) Nuclear RNase P (ENSCAFG00000051571.1, ENSCAFG00030008943.1, ENSCAFG00040008957.1, ENSCAFG00845021682.1), CARS1, CARS2, CDK5RAP1, CDKAL1, DALRD3, DARS1, DARS2, DTD1, DTD2, DTWD1, DTWD2, DUS1L, DUS2, DUS3L, DUS4L, EARS2, ELAC1, ELAC2, ELP3, EPRS1, ETF1, FARS2, FARSA, FTSJ1,
GARS1, GATB, GATC, GTPBP3, HARS1, HARS2, IARS1, IARS2, KARS1, LARS1, LARS2, LOC119865107, LOC119881735, LOC479708, LOC480510, LRRC47, MARS1, MARS2, METTL1, METTL2A, METTL8, MRPL58, MTFMT, NARS1, NARS2,
NAT10, NSUN2, NSUN3, NSUN6, OSGEP, OSGEPL1, PARS2, POP1, POP5, POP7, PRORP, PSTK, PTRH1, PTRH2, PTRHD1, PUS1, PUS10, PUS3, PUSL1, QARS1, QNG1, QRSL1, QTGAL, QTMAN, QTRT1,
QTRT2, RARS1, RARS2, RPP25, RPP30, RPP38, RPP40, RPPH1, RPUSD2, SARS1, SARS2, SEPSECS, TARBP1, TARS1, TARS2, TARS3, THG1L, THUMPD2, THUMPD3, TRDMT1, TRIT1, TRMT1, TRMT10A, TRMT10B, TRMT10C,
TRMT11, TRMT13, TRMT1L, TRMT2A, TRMT44, TRMT5, TRMT61A, TRMT9B, TRMU, TRNT1, TRPT1, TRUB1, TRUB2, TSEN2, TSEN34, TYW5, VARS1, VARS2, WARS1, WARS2, YARS1, YARS2

GO term: catalytic activity, acting on a tRNA
Catalytic activity that acts to modify a tRNA.
Identifier: GO:0140101
Parent terms: is a catalytic activity, acting on RNA
Child terms with annotated genes: tRNA 2'-phosphotransferase activity (1); aminoacyl-tRNA deacylase activity (14); peptidyl-tRNA hydrolase activity (5); arginyl-tRNA--protein transferase activity (1); methionyl-tRNA formyltransferase activity (1); tRNA-specific ribonuclease activity (18); CCA tRNA nucleotidyltransferase activity (1); aminoacyl-tRNA ligase activity (45); tRNA methyltransferase activity (26); tRNA guanylyltransferase activity (1); tRNA-specific adenosine deaminase activity (7); tRNA-guanosine(34) queuine transglycosylase activity (3); tRNA-uridine aminocarboxypropyltransferase activity (3); tRNA-queuosine(34) beta-mannosyltransferase activity (1); tRNA dihydrouridine synthase activity (4); tRNA-2-methylthio-N(6)-dimethylallyladenosine(37) synthase activity (1); tRNA (N(6)-L-threonylcarbamoyladenosine(37)-C(2))-methylthiotransferase activity (1); L-seryl-tRNA(Sec) kinase activity (1); glutaminyl-tRNA synthase (glutamine-hydrolyzing) activity (3); tRNA cytidine N4-acetyltransferase activity (1); tRNA dimethylallyltransferase activity (1); tRNA-5-taurinomethyluridine 2-sulfurtransferase activity (1); tRNA N(6)-L-threonylcarbamoyladenine synthase activity (2); seryl-selenocysteinyl-tRNA kinase activity (1); O-phosphoseryl-tRNA(Sec) selenium transferase activity (1); tRNA-4-demethylwyosine synthase activity (1); tRNA(Phe) (7-(3-amino-3-carboxypropyl)wyosine37-C2)-hydroxylase activity (1); tRNA pseudouridine synthase activity (7); tRNA uridine(34) acetyltransferase activity (1); tRNA-queuosine(34) galactosyltransferase activity (1); CCACCA tRNA nucleotidyltransferase activity (1); tRNA 5-taurinomethyluridine synthase activity (1); 2-oxoglutarate-dependent tRNA 5-methylcytidine formyltransferase activity (1); tRNA demethylase activity (2)
